Organism: Homo sapiens
Source: ChEA3 tissue library, adipose
Content: genes co-expressed with the factor in samples of this tissue

Co-expressed genes (300):
OR9G1, UBE2D3P4, PRAMEF4, IGKV3D-25, VDAC1P9, RP11-795A2.3, CTD-2057J6.1, USP17L10, OFD1P10Y, POM121L12, OR5M2P, RP11-747I9.1, KRT125P, RP11-618I10.3, MTCO1P43, GAPDHP26, PIGCP2, LL0XNC01-177E8.2, COX6B1P7, OR5D13, AC171558.2, RP11-578F21.4, OR7A11P, OR4K13, RP11-598D12.1,
OR4K16P, SUMO2P5, RP11-59E19.3, PRAMEF29P, OR4N5, OR5J2, RP11-216P16.4, OR4S2, MTND4P3, OR4C50P, OR5AC1, RP11-414H17.2, CYP4F27P, U66059.29, AC016908.1, RP11-344N17.11, TRIM60P16, RP11-79C23.1, PGAM1P13, RP11-583F24.4, OR5W2, ZYG11AP1, RP11-72M10.5, OOSP2, COX6B1P2,
RP11-158C21.3, OR4C7P, RP11-438F14.10, FGFR3P6, BX682235.1, RP11-25D10.1, OR4A12P, MRPS21P2, GLT6D1, OR4H6P, NATP, VN1R32P, POLR2LP1, CTD-2151A2.3, OR5M4P, IFNA10, ARL2BPP7, RP5-965K10.3, GS1-383H3.6, OR12D3, RP11-710E1.1, QTRT1P1, TUBB4BP4, DEFB112, RP11-539D10.2,
RP11-444K7.8, IGHV8-51-1, PAXBP1P1, RP11-221H10.1, OR5H15, RPL19P1, OR1A2, POM121L13P, RP5-945F2.1, RP11-285A15.1, RP11-702L6.1, OR9M1P, BECN1P2, SAPCD2P2, RNASE12, AC106883.1, UBE2V2P1, HAUS8P1, RP11-313I2.8, KRT16P5, AC013269.5, OR5BN2P, PIGPP3, TEDDM2P, AP000435.3,
CST9LP1, APOOP3, C1QL1P1, ADAM2, MTATP6P30, GS1-388B5.6, CTD-2336O2.2, RARRES2P7, GPN3P1, H3P41, IGHVIII-20-2, RP11-440L16.1, RP11-440D17.1, SNRPBP1, CLUHP1, TRAV32, RP11-210L7.1, AK4P5, RP11-476J6.1, OR4M1, AC133104.2, RP11-265D19.7, IGKV3D-34, TAAR9, NDFIP1P1,
DDX43P2, RP5-998G20.1, CST12P, RP5-1136G13.1, RP11-355I22.8, RP11-759A9.2, OR8A2P, RP11-453D21.1, AC006548.26, USP9YP18, CTC-360J11.7, RP11-554L12.3, AC009237.13, OR7A18P, OR6C70, IGKV2-4, RP1-154J13.2, AC005626.3, IGHV3-54, OR8I1P, RFPL4AP7, RP11-100N3.2, RP11-107P7.1, RP11-468N14.1, FAM166AP9,
DUX4L1, DUX4L2, DUX4L3, DUX4L5, DUX4L6, AP000403.3, RP11-498M14.2, AC011233.2, RP11-174C7.1, RP1-53C18.3, AC010141.1, OR5H5P, KRTAP2-5P, NDUFA5P12, FGFR1OP2P1, CTA-369K23.1, CTB-10G5.1, OR5BM1P, RP11-196D18.2, MRPL57P1, RP11-407A16.8, MTHFD2P2, OR7E156P, FAM231C, OR10R3P,
CYP2C56P, DLGAP5P1, RP11-434D2.8, VN1R74P, OR4A43P, IFNWP15, NIPA2P5, RP1-202I21.3, AC007064.22, RP11-529A4.16, CTD-2008P7.7, DEFB115, OR6C65, RP11-424I3.1, FAM231A, CDY1B, DEFB133, USP9YP34, OR9K2, CH17-223I5.10, OR4C11, SS18L2P1, CDRT15P2, MBD3L4, MRPS18BP2,
RP5-905H7.4, OR5H4P, RP11-265D20.1, AC090955.5, OR10U1P, AC018865.11, ZNF736P7Y, TIMM9P3, AC009237.6, RP4-657M3.2, RPS17P11, RP11-554L12.2, TAAR2, CTD-2356P16.6, RP11-483E23.9, RP4-655L22.5, DUX4L31, CH17-60O17.6, RP11-775E10.1, KRT19P6, RP11-693I21.1, OR5W1P, ARL2BPP8, KRTAP9-7, RP11-433B3.1,
RP11-501H19.2, EPPIN-WFDC6, FTHL17, XTBD1P1, CYLC1, AP000859.4, SMC4P1, RP11-421H10.2, RP5-925F19.1, CCNB1IP1P2, RP11-680G24.1, RP11-758H6.1, OR4X7P, PHKBP2, OR4A46P, RP11-80F22.16, DEFB106A, SLC25A6P1, BPY2DP, DNAAF11P1, AC007967.2, RP11-163O19.11, RP11-561G1.3, RP11-468N14.10, MAGEA9,
RP11-726G23.2, RP11-593F5.1, ARL2BPP5, RP11-74D3.2, TTC39CP1, MTND5P41, RP11-536C10.2, KRTAP19-7, RP11-169E6.3, DUX4L45, FAM47B, OR10X1, CDRT15P5, IGLVV-66, COX5BP8, RP11-467N20.11, RP11-268I9.4, RP11-408E5.8, AC016694.2, ZNF886P, RP11-148O7.2, KRTAP19-6, GHC-1077H7.2, RP1-209B9.2, AC010468.3,
GAPDHP17, RP11-643N23.1, COXFA4P2, AGGF1P4, RP11-10A14.8, CST13P, RP11-427E4.1, OFD1P8Y, RP11-313I2.13, MGAT2P2, RP11-101B14.4, KRTAP22-1, RP11-715L17.1, OR51A4, TRMT112P4, TSPY20P, RP11-169L17.5, RP1-274L7.3, TSPY23P, RP11-118G23.4, ELOCP13, RPS17P17, OR4N1P, SNRPEP8, RP11-427G18.1

Transcription factor: ZNF679 (zinc finger protein 679)
